hypertrophic cardiomyopathy 8
Mus musculus, Alliance of Genome Resources disease annotations

A familial hypertrophic cardiomyopathy that has material basis in homozygous or heterozygous mutation in the MYL3 gene.

Identifier: DOID:0110314
Synonyms: cardiomyopathy, familial hypertrophic, 8; cardiomyopathy hypertrophic mid-left ventricular chamber type 1; CMH8
Parent terms: is a familial hypertrophic cardiomyopathy
Evidence codes: IEA electronic annotation

Associated genes (1):
- Myl3 (myosin, light polypeptide 3): implicated via orthology, IEA based on MYL3 (Hsa)
